# positive regulation of cell migration involved in sprouting angiogenesis (GO:0090050)

Organism: Mus musculus
Source: miEAA, GO Annotations mature

microRNAs (1):
- mmu-miR-126a-3p
